Organism: Homo sapiens
Source: Enrichr library Rare Diseases AutoRIF Gene Lists
Set type: genes associated with a disease
Resource: https://amp.pharm.mssm.edu/geneshot/

Genes (55):
SETD2, CDKN2A, CDK4, TET2, ASCL1, KRAS, CD99, RET, MYC, KIT, JAK2, BRD4, CEACAM5, SMARCA2, CD38, IDH1, FLI1, CGA, IDH2, OAT, CD34, KRT5, ARID1A, TP53, STAT6,
CTNNB1, CKAP4, NOTCH1, ADAM9, CALB2, SNAI1, FGFR1, BRAF, ERBB2, KY, NSF, PTCH1, SMARCA4, MKI67, ACCS, FBXW7, MAML3, EGFR, NODAL, AHR, AKT1, NAB2, CDX2, SMARCB1, ACR,
POR, SOX2, REN, ANG, PAX3

Gene set: Sinonasal undifferentiated carcinoma
